Organism: Macaca mulatta
Source: Gene Ontology annotations
Aspect: molecular function
Evidence codes: IBA biological aspect of ancestor; IEA electronic annotation

Genes annotated directly (1):
- PGAP1: enables, IBA; IEA

Further genes annotated to more specific terms (73):
- AADAC (arylacetamide deacetylase)
- AARS1 (alanyl-tRNA synthetase 1)
- AARS2 (alanyl-tRNA synthetase 2, mitochondrial)
- ABCD1 (ATP binding cassette subfamily D member 1)
- ABCD2 (ATP binding cassette subfamily D member 2)
- ABCD3 (ATP binding cassette subfamily D member 3)
- ACAA2 (acetyl-CoA acyltransferase 2)
- ACOT11 (acyl-CoA thioesterase 11)
- ACOT12 (acyl-CoA thioesterase 12)
- ACOT13 (acyl-CoA thioesterase 13)
- ACOT2 (acyl-CoA thioesterase 2)
- ACOT6 (acyl-CoA thioesterase 6)
- ACOT7 (acyl-CoA thioesterase 7)
- ACOT8 (acyl-CoA thioesterase 8)
- ACOT9 (acyl-CoA thioesterase 9)
- ACSBG2 (acyl-CoA synthetase bubblegum family member 2)
- ADPRS (ADP-ribosylserine hydrolase)
- AMDHD2 (amidohydrolase domain containing 2)
- BAAT (bile acid-CoA:amino acid N-acyltransferase)
- CITED1 (Cbp/p300 interacting transactivator with Glu/Asp rich carboxy-terminal domain 1)
- CLN5 (CLN5 lysosomal BMP synthase)
- CLYBL (citramalyl-CoA lyase)
- DESI1 (desumoylating isopeptidase 1)
- DESI2 (desumoylating isopeptidase 2)
- DTD1
- DTD2
- EGFL8 (EGF like domain multiple 8)
- F7G164
- HADHA (hydroxyacyl-CoA dehydrogenase trifunctional multienzyme complex subunit alpha)
- HDAC1 (histone deacetylase 1)
- HDAC10 (histone deacetylase 10)
- HDAC11 (histone deacetylase 11)
- HDAC2 (histone deacetylase 2)
- HDAC3 (histone deacetylase 3)
- HDAC4 (histone deacetylase 4)
- HDAC5 (histone deacetylase 5)
- HDAC6 (histone deacetylase 6)
- HDAC7 (histone deacetylase 7)
- HDAC8 (histone deacetylase 8)
- HDAC9 (histone deacetylase 9)
- HIBCH (3-hydroxyisobutyryl-CoA hydrolase)
- IARS1 (isoleucyl-tRNA synthetase 1)
- IARS2 (isoleucyl-tRNA synthetase 2, mitochondrial)
- LARS1 (leucyl-tRNA synthetase 1)
- LARS2 (leucyl-tRNA synthetase 2, mitochondrial)
- LOC712203
- LOC718926 (putative prolyl-tRNA synthetase associated domain-containing protein 1)
- MACROD1 (mono-ADP ribosylhydrolase 1)
- MACROD2 (mono-ADP ribosylhydrolase 2)
- MBLAC2 (metallo-beta-lactamase domain containing 2)
- MIER1 (MIER1 transcriptional regulator)
- MIER2 (MIER family member 2)
- MTA2 (metastasis associated 1 family member 2)
- NDST1 (N-deacetylase and N-sulfotransferase 1)
- NDST2 (N-deacetylase and N-sulfotransferase 2)
- NDST3 (N-deacetylase and N-sulfotransferase 3)
- NDST4 (N-deacetylase and N-sulfotransferase 4)
- OARD1
- PIGL (phosphatidylinositol glycan anchor biosynthesis class L)
- PLA2G6 (phospholipase A2 group VI)
- SIRT1 (sirtuin 1)
- SIRT2 (sirtuin 2)
- SIRT3 (sirtuin 3)
- SIRT4 (sirtuin 4)
- SIRT5 (sirtuin 5)
- SIRT6 (sirtuin 6)
- SIRT7 (sirtuin 7)
- SUDS3 (SDS3 homolog, SIN3A corepressor complex component)
- TARS2 (threonyl-tRNA synthetase 2, mitochondrial)
- THEM4 (thioesterase superfamily member 4)
- VARS1 (valyl-tRNA synthetase 1)
- VARS2 (valyl-tRNA synthetase 2, mitochondrial)
- YDJC (YdjC chitooligosaccharide deacetylase homolog)

GO term: deacylase activity
Catalysis of the reaction: R-CO-X + H2O = R-COOH + HX, hydrolysis of an acyl group or groups from a substrate molecule.
Identifier: GO:0160215
Parent terms: is a catalytic activity
Child terms with annotated genes: aminoacyl-tRNA deacylase activity (14); acyl-CoA hydrolase activity (24); deacetylase activity (35); NAD-dependent protein lysine deacylase activity (7); protein lysine delactylase activity (3)
